positive regulation of calcium ion transmembrane transporter activity
Mus musculus, miEAA, miRPathDB GO Biological process mature

microRNAs (3):
mmu-miR-1912-3p, mmu-miR-151-5p, mmu-miR-16-5p
